Drugs and their targets in the Therapeutic Target Database (DSigDB)
Organism: Homo sapiens

Omecamtiv mecarbil: drug s of MYBPC3
N-Acetylchitosamine: activator of NAGLU; drug s of NAGLU
NADH dianion: drug s of ND1, ND2, ND3
AGN-PC-0N31LP: inhibitor of ND1, ND2, ND3
ST50113084: inhibitor of ND1, ND2, ND3
TriptoSar: inhibitor of NFKB2; drug s of NFKB2
Macrocyclon: inhibitor of NFKB2; drug s of NFKB2
sulfasalazine: activator of NFKB2; drug s of NFKB2
ACHP: inhibitor of NFKB2
Teglarinad chloride: inhibitor of NFKB2; drug s of NFKB2
Angelicin: inhibitor of NFKB2, MAOA, MAOB
Molephantin: inhibitor of NFKB2, RELA
15-deoxybudlein A: inhibitor of NFKB2, RELA
bay 11-7082: inhibitor of NFKB2, RELA
15-acetoxy-eremantholide B: inhibitor of NFKB2, RELA
Molephantinin: inhibitor of NFKB2, RELA
BUDLEIN A: inhibitor of NFKB2, RELA
Scandenolide: inhibitor of NFKB2, RELA
atripliciolidtiglate: inhibitor of NFKB2, RELA
isogoiazensolide: inhibitor of NFKB2, RELA
HELENALIN: inhibitor of NFKB2, RELA, AGTR1
Voclosporin: antagonist of NGFR
4-bromo-1H-indazole: inhibitor of NOS1
2-AMINO-4,6-DIMETHYLPYRIDINE: inhibitor of NOS1
1,4,5,6-tetrahydropyrimidin-2-amine: inhibitor of NOS1
5-Chloro-1H-indazole: inhibitor of NOS1
2-AMINOPYRIDINE: inhibitor of NOS1
Efetozole: inhibitor of NOS1
TFPI hydrochloride: inhibitor of NOS1
5-bromo-1H-indazole: inhibitor of NOS1
5-N-ALLYL-ARGININE: inhibitor of NOS1
2-butyl-1-hydroxyguanidine: inhibitor of NOS1
Chromogenic substrate S-2238: multitarget of NOS1; inhibitor of NOS1, F2; drug s of NOS1
6-Chloro-1H-indazole: inhibitor of NOS1
5-Iodo-1H-indazole: inhibitor of NOS1
CHEMBL456882: inhibitor of NOS1
CHEMBL361419: inhibitor of NOS1
1-hydroxy-2-propan-2-ylguanidine: inhibitor of NOS1
7-methoxy-1H-indazole: inhibitor of NOS1
CHEMBL89454: inhibitor of NOS1
